Gene set: Paneth cell:Pyloric Gland
Species: Homo sapiens
Database: Enrichr library CellMarker Augmented 2021
Set type: marker genes of a cell type
Resource: http://biocc.hrbmu.edu.cn/CellMarker/

Genes (96):
- ACE2 (angiotensin converting enzyme 2)
- ADAMDEC1 (ADAM like decysin 1)
- ADGRG7 (adhesion G protein-coupled receptor G7)
- ALDOB (aldolase, fructose-bisphosphate B)
- ALPI (alkaline phosphatase, intestinal)
- AOC1 (amine oxidase copper containing 1)
- APOA4 (apolipoprotein A4)
- APOBEC1 (apolipoprotein B mRNA editing enzyme catalytic subunit 1)
- AQP12A (aquaporin 12A)
- ATOH1 (atonal bHLH transcription factor 1)
- BTNL3 (butyrophilin like 3)
- C11orf86 (chromosome 11 open reading frame 86)
- C17orf78 (chromosome 17 open reading frame 78)
- CCL11 (C-C motif chemokine ligand 11)
- CCL25 (C-C motif chemokine ligand 25)
- CDH17 (cadherin 17)
- CDHR2 (cadherin related family member 2)
- CDX1 (caudal type homeobox 1)
- CDX2 (caudal type homeobox 2)
- CEACAM18 (CEA cell adhesion molecule 18)
- CEACAM20 (CEA cell adhesion molecule 20)
- CLCA1 (chloride channel accessory 1)
- CLRN3 (clarin 3)
- DEFA5 (defensin alpha 5)
- DEFA6 (defensin alpha 6)
- DMBT1 (deleted in malignant brain tumors 1)
- DPEP1 (dipeptidase 1)
- EDN3 (endothelin 3)
- EPS8L3 (EPS8 signaling adaptor L3)
- ERICH4 (glutamate rich 4)
- FABP1 (fatty acid binding protein 1)
- FABP2 (fatty acid binding protein 2)
- FAM3D (FAM3 metabolism regulating signaling molecule D)
- GBA3 (glucosylceramidase beta 3 (gene/pseudogene))
- GCG (glucagon)
- GUCA2A (guanylate cyclase activator 2A)
- GUCA2B (guanylate cyclase activator 2B)
- HEPACAM2 (HEPACAM family member 2)
- IHH (Indian hedgehog signaling molecule)
- ISX (intestine specific homeobox)
- ITLN1 (intelectin 1)
- ITLN2 (intelectin 2)
- KRT20 (keratin 20)
- LGALS4 (galectin 4)
- LRRC19 (leucine rich repeat containing 19)
- MEP1A (meprin A subunit alpha)
- MEP1B (meprin A subunit beta)
- MOGAT2 (monoacylglycerol O-acyltransferase 2)
- MS4A18 (membrane spanning 4-domains A18)
- MS4A8 (membrane spanning 4-domains A8)
- MUC13 (mucin 13, cell surface associated)
- MUC17 (mucin 17, cell surface associated)
- MUC2 (mucin 2, oligomeric mucus/gel-forming)
- MYO1A (myosin IA)
- NHERF4 (NHERF family PDZ scaffold protein 4)
- NKX2-3 (NK2 homeobox 3)
- NR1I2 (nuclear receptor subfamily 1 group I member 2)
- NXPE1 (neurexophilin and PC-esterase domain family member 1)
- OLFM4 (olfactomedin 4)
- OTC (ornithine transcarbamylase)
- PHGR1 (proline, histidine and glycine rich 1)
- PLA2G2A (phospholipase A2 group IIA)
- PNLIPRP2 (pancreatic lipase related protein 2 (gene/pseudogene))
- PPP1R14D (protein phosphatase 1 regulatory inhibitor subunit 14D)
- PRAP1 (proline rich acidic protein 1)
- PRSS2 (serine protease 2)
- PYY (peptide YY)
- RBP2 (retinol binding protein 2)
- REG1A (regenerating family member 1 alpha)
- REG1B (regenerating family member 1 beta)
- REG3A (regenerating family member 3 alpha)
- REG3G (regenerating family member 3 gamma)
- REG4 (regenerating family member 4)
- RETNLB (resistin like beta)
- RNF186 (ring finger protein 186)
- SI (sucrase-isomaltase)
- SLC10A2 (solute carrier family 10 member 2)
- SLC13A2 (solute carrier family 13 member 2)
- SLC17A4 (solute carrier family 17 member 4)
- SLC26A3 (solute carrier family 26 member 3)
- SLC39A5 (solute carrier family 39 member 5)
- SLC6A19 (solute carrier family 6 member 19)
- SPINK4 (serine peptidase inhibitor Kazal type 4)
- TINAG (tubulointerstitial nephritis antigen)
- TM4SF20 (transmembrane 4 L six family member 20)
- TMEM253 (transmembrane protein 253)
- TMEM82 (transmembrane protein 82)
- TMIGD1 (transmembrane and immunoglobulin domain containing 1)
- TRIM15 (tripartite motif containing 15)
- TRIM40 (tripartite motif containing 40)
- TUBAL3 (tubulin alpha like 3)
- UGT1A10 (UDP glucuronosyltransferase family 1 member A10)
- UGT2A3 (UDP glucuronosyltransferase family 2 member A3)
- UGT2B17 (UDP glucuronosyltransferase family 2 member B17)
- URAD (ureidoimidazoline (2-oxo-4-hydroxy-4-carboxy-5-) decarboxylase)
- ZG16 (zymogen granule protein 16)
